Egg_white
Homo sapiens, Enrichr library Jensen TISSUES

Set type: genes or proteins expressed in a tissue or cell type
Resource: http://tissues.jensenlab.org/

Genes (17):
- TIGD2 (tigger transposable element derived 2)
- TF (transferrin)
- SLC75A1 (solute carrier family 75 member 1)
- LALBA (lactalbumin alpha)
- DEFB110 (defensin beta 110)
- VMO1 (vitelline membrane outer layer 1 homolog)
- RNASE1 (ribonuclease A family member 1, pancreatic)
- GOLM2 (golgi membrane protein 2)
- QSOX2 (quiescin sulfhydryl oxidase 2)
- FYTTD1 (forty-two-three domain containing 1)
- LYZL2 (lysozyme like 2)
- H2BC21 (H2B clustered histone 21)
- CCL26 (C-C motif chemokine ligand 26)
- QSOX1 (quiescin sulfhydryl oxidase 1)
- LYZ (lysozyme)
- PEDS1 (plasmanylethanolamine desaturase 1)
- MB (myoglobin)
